Organism: Homo sapiens
Source: Probes & Drugs

Targets (12):
- ALDH1A1 (aldehyde dehydrogenase 1 family member A1): biochemical pActivity 4.6
- ALOX15 (arachidonate 15-lipoxygenase): biochemical pActivity 5.4
- FFP: biochemical pActivity 4.1
- FTL (ferritin light chain): biochemical pActivity 4.45
- HSD17B10 (hydroxysteroid 17-beta dehydrogenase 10): biochemical pActivity 5.4
- LEF: biochemical pActivity 4.8
- MAPT (microtubule associated protein tau): biochemical pActivity 4.92
- MCL1 (MCL1 apoptosis regulator, BCL2 family member): biochemical pActivity 6.03
- NPC1 (NPC intracellular cholesterol transporter 1): biochemical pActivity 6.3
- RAB9A (RAB9A, member RAS oncogene family): biochemical pActivity 6.45
- SMN1 (survival of motor neuron 1, telomeric): biochemical pActivity 4.5
- TP53 (tumor protein p53): biochemical pActivity 5.6

Compound: WAY-303408
